GO term: positive regulation of activated CD8-positive, alpha-beta T cell apoptotic process
Species: Homo sapiens
Database: Gene Ontology annotations
Description: Any process that activates or increases the frequency, rate or extent of activated CD8-positive, alpha-beta T cell apoptotic process.
Identifier: GO:1905404
Synonyms: positive regulation of activated CD8-positive, alpha-beta T lymphocyte apoptotic process; positive regulation of activated CD8-positive, alpha-beta T-cell apoptotic process; positive regulation of activated CD8-positive, alpha-beta T-lymphocyte apoptotic process; up regulation of activated CD8-positive, alpha-beta T cell apoptotic process; up regulation of activated CD8-positive, alpha-beta T lymphocyte apoptotic process; up regulation of activated CD8-positive, alpha-beta T-cell apoptotic process
Parent terms: is a positive regulation of T cell apoptotic process; is a regulation of activated CD8-positive, alpha-beta T cell apoptotic process
Regulates: positively regulates activated CD8-positive, alpha-beta T cell apoptotic process
Aspect: biological process
Evidence codes: IDA direct assay

Genes annotated directly (1):
- CD274 (CD274 molecule): involved in, IDA PMID:24187568
